# FUREGRELATE

Organism: Homo sapiens
Source: Probes & Drugs

Targets (8):
- BLM (BLM RecQ like helicase): biochemical pActivity 8.55
- CHRM1 (cholinergic receptor muscarinic 1): biochemical pActivity 6.85
- CYP3A4 (cytochrome P450 family 3 subfamily A member 4): biochemical pActivity 4.6
- KMT2A (lysine methyltransferase 2A): biochemical pActivity 4.5
- MEN1 (menin 1): biochemical pActivity 4.5
- PHKA2 (phosphorylase kinase regulatory subunit alpha 2): biochemical pActivity 4.6
- TBXAS1 (thromboxane A synthase 1): inhibitor; biochemical pActivity 7.8
- TP53 (tumor protein p53): biochemical pActivity 5.0
